Compound: CETUXIMAB
Species: Homo sapiens
Database: DGIdb

Targets (35):
- AREG (amphiregulin): CIViC
- BAX (BCL2 associated X, apoptosis regulator): NCI
- BDNF (brain derived neurotrophic factor): NCI
- BRAF (B-Raf proto-oncogene, serine/threonine kinase): CGI, CIViC, DoCM, JAX-CKB, OncoKB, PharmGKB
- BTC (betacellulin): PharmGKB
- CDKN2A (cyclin dependent kinase inhibitor 2A): JAX-CKB
- CTNNB1 (catenin beta 1): JAX-CKB
- CXCL8 (C-X-C motif chemokine ligand 8): NCI
- EGF (epidermal growth factor): CIViC
- EGFR (epidermal growth factor receptor): antibody, inhibitor; CGI, CIViC, CancerCommons, ChEMBL, ClearityFoundationBiomarkers, DoCM, FDA, GuideToPharmacology, MyCancerGenome, TALC, TEND, TTD, TdgClinicalTrial
- ERBB2 (erb-b2 receptor tyrosine kinase 2): CIViC
- ERBB3 (erb-b2 receptor tyrosine kinase 3): CIViC
- EREG (epiregulin): CIViC
- FCGR3A (Fc gamma receptor IIIa): NCI
- GC (GC vitamin D binding protein): PharmGKB
- HBEGF (heparin binding EGF like growth factor): PharmGKB
- HRAS (HRas proto-oncogene, GTPase): JAX-CKB
- IDH1 (isocitrate dehydrogenase (NADP(+)) 1): CIViC
- KRAS (KRas proto-oncogene, GTPase): CGI, CIViC, ClearityFoundationBiomarkers, DoCM, OncoKB
- MAP2K1 (mitogen-activated protein kinase kinase 1): CIViC, JAX-CKB
- MET (MET proto-oncogene, receptor tyrosine kinase): CIViC
- MGAT4A (alpha-1,3-mannosyl-glycoprotein 4-beta-N-acetylglucosaminyltransferase A): PharmGKB
- NF2 (NF2, moesin-ezrin-radixin like (MERLIN) tumor suppressor): CGI
- NRAS (NRAS proto-oncogene, GTPase): CGI, CIViC, JAX-CKB, OncoKB, PharmGKB
- NRG1 (neuregulin 1): CIViC, PharmGKB
- NRG2 (neuregulin 2): PharmGKB
- NRG3 (neuregulin 3): PharmGKB
- NT5E (5'-nucleotidase ecto): CIViC
- PIK3CA (phosphatidylinositol-4,5-bisphosphate 3-kinase catalytic subunit alpha): CGI, CIViC, JAX-CKB
- PTEN (phosphatase and tensin homolog): CGI, CIViC, ClearityFoundationBiomarkers, JAX-CKB
- PTP4A3 (protein tyrosine phosphatase 4A3): CIViC
- SMAD4 (SMAD family member 4): CIViC
- TGFA (transforming growth factor alpha): PharmGKB
- TP53 (tumor protein p53): CIViC
- VPS37A (VPS37A subunit of ESCRT-I): CIViC
